# syndromic X-linked intellectual developmental disorder, Snijders Blok type

Organism: Homo sapiens
Source: Rat Genome Database disease ontology annotations
Evidence codes: IAGP association of genotype and phenotype

A syndromic X-linked intellectual disability characterized by mildly to severely impaired intellectual development with variable other features including brain abnormalities, microcephaly, hypotonia, movement disorder and/or spasticity, ventricular enlargement, hypoplasia, and behavioral problems that has material basis in heterozygous or hemizygous mutation in the DDX3X gene on Xp11. It occurs predominantly in females.

Genes annotated directly (2):
- NPHP1 (nephrocystin 1): IAGP from ClinVar PMID:24746959
- DDX3X (DEAD-box helicase 3 X-linked): IAGP from ClinVar; IAGP from OMIM; IAGP from ClinVar PMID:17576681; 6 more

Identifier: DOID:0070777
Synonyms: DDX3X-RELATED CONDITION; DDX3X-RELATED DISORDERS; DDX3X-RELATED NEURODEVELOPMENTAL DISORDER; DDX3X-RELATED X-LINKED INTELLECTUAL DISABILITY; INTELLECTUAL DEVELOPMENTAL DISORDER, X-LINKED, SYNDROMIC, SNIJDERS BLOK TYPE; INTELLECTUAL DISABILITY, X-LINKED 102
Parent terms: is a syndromic X-linked intellectual disability
